Organism: Saccharomyces cerevisiae S288C
Source: Alliance of Genome Resources disease annotations
Evidence codes: IEA electronic annotation; ISS sequence or structural similarity

Associated genes (2):
- AFG3 (AAA family ATPase AFG3): implicated, ISS based on SPG7 (Hsa) PMID:25927548; ISS based on AFG3L2 (Hsa) PMID:20208537 | implicated via orthology, IEA based on AFG3L2 (Hsa), Afg3l2 (Mmu)
- YTA12 (m-AAA protease subunit YTA12): implicated via orthology, IEA based on AFG3L2 (Hsa), Afg3l2 (Mmu) | implicated, ISS based on AFG3L2 (Hsa) PMID:20208537; ISS based on AFG3L2 (Hsa) PMID:25927548

Disease: spinocerebellar ataxia 28
An autosomal dominant cerebellar ataxia that is characterized by progressive ataxia, dysarthria, hyperreflexia, ophthalmoparesis, nystagmus and ptosis, and has material basis in mutation in the AFG3L2 gene.
Identifier: DOID:0050977
Synonyms: SCA28; spinocerebellar ataxia type 28
Parent terms: is a autosomal dominant cerebellar ataxia
